STK24 (serine/threonine kinase 24)
Homo sapiens, KEA3, STRING library

Content: functional partners from STRING

Associated proteins (873):
A1BG-AS1, AADAT, ACOT13, ADAM21, ADAM9, ADCK1, ADCY10, ADGRA1, ADGRA2, ADGRA3, ADK, AHCYL1, AHSG, AKT1, AKT2, AKT3, AKTIP, ALDH7A1, AMPH, APPL1, AR, ARF1, ARF3, ARF6, ARHGAP1,
ARHGAP10, ARHGAP18, ARHGAP8, ARHGEF7, ASAP2, ASNS, ASPN, ATP6V1C2, ATP6V1H, ATXN2L, AURKA, AURKB, AURKC, AZIN1, BCKDK, BCL3, BGN, BIN1, BIN2, BIN3, BLK, BLZF1, BRD2, BRD3, BRD4,
BRDT, BRIX1, BRSK1, BRSK2, BSND, BTF3, BUB1B, C1orf167, CAB39, CAB39L, CALM1, CALM2, CALM3, CAMK1, CAMK1D, CAMK1G, CAMK2A, CAMK2D, CAMK2G, CAMK4, CAPN13, CARD11, CASK, CASP3, CASP7,
CASP8, CAT, CCM2, CCND1, CCNE1, CCT2, CCT3, CCT4, CCT5, CCT6A, CCT7, CCT8, CD180, CDC14A, CDC14B, CDC20, CDC20B, CDC42, CDC5L, CDC7, CDH1, CDK1, CDK10, CDK11A, CDK11B,
CDK14, CDK15, CDK16, CDK17, CDK18, CDK2, CDK3, CDK4, CDK5, CDK6, CDK7, CDK9, CDKL1, CDKL2, CDKL4, CDKN1A, CDKN3, CEBPA, CEBPB, CEP135, CEP97, CETN1, CETN2, CETN3, CFTR,
CGRRF1, CHAD, CHADL, CHEK1, CHEK2, CIB2, CKAP4, CLCNKB, CNTRL, COG5, COPB1, COQ2, CORO1A, CORO1B, CORO1C, CORO2A, CORO2B, CORO6, COTL1, CPN2, CRB1, CRB2, CREBL2, CRISPLD1, CRK,
CRKL, CSK, CSNK1E, CSNK2A1, CSNK2A2, CSNK2A3, CSNK2B, CTTNBP2, CTTNBP2NL, CUL3, CYB561A3, DAPK2, DAPK3, DBN1, DBNL, DCN, DCP2, DCUN1D3, DENND2B, DIAPH1, DIS3, DIS3L, DIS3L2, DLC1, DLG3,
DNAAF1, DNAAF11, DNAI4, DNAJC6, DNAL1, DNTTIP1, DOCK9, DRC3, DRC5, DSCAM, DTYMK, DUSP1, DUSP10, DUSP12, DUSP13B, DUSP14, DUSP15, DUSP16, DUSP18, DUSP19, DUSP2, DUSP21, DUSP22, DUSP23, DUSP26,
DUSP28, DUSP29, DUSP3, DUSP4, DUSP5, DUSP6, DUSP7, DUSP8, DUSP9, DYNLL1, ECM2, EDC3, EEF2K, EFNA5, EGF, EGR4, EI24, EIF3G, EIF5, EPM2A, EPS8, EPS8L2, EPS8L3, EPYC, ERBIN,
ERMN, ERRFI1, ETF1, EWSR1, EZR, FAM20A, FAM20B, FAM53C, FAR1, FARP1, FASLG, FAT2, FBH1, FBXW8, FGFR1OP2, FGL1, FLII, FLNA, FLRT1, FLRT3, FMNL2, FMOD, FOXO3, FRK, FRY,
FRYL, FYN, FZR1, GAK, GFER, GMFB, GOLGA2, GOLGA6L2, GOLPH3, GP1BA, GP1BB, GP5, GP9, GPD1, GRAP, GRIK1, GSK3B, GSR, GTF2A2, GUK1, H1-0, H2BC21, H3-7, HCK, HEG1,
HELZ2, HRAS, HS6ST3, HSP90AA1, HSP90AB1, HSPE1-MOB4, HTR3A, HUNK, IFI27L2, IGFALS, IGFBP2, IGSF10, IL1B, INS, IPO5, IRAK1BP1, IRAK4, ISLR, ISLR2, ISOC1, ITGB1BP1, ITPR1, ITSN1, JUN, KARS1,
KBTBD2, KCNB1, KCNJ1, KCNJ10, KCNJ16, KERA, KLHL3, KRAS, KRIT1, KRT20, LATS1, LATS2, LCAT, LCN12, LCP2, LETMD1, LGR4, LGR5, LGR6, LINGO1, LINGO2, LINGO3, LINGO4, LMF1, LMOD1,
LMTK3, LOC102724560, LRCH1, LRCH2, LRCH3, LRCH4, LRFN1, LRFN2, LRFN3, LRFN4, LRFN5, LRG1, LRGUK, LRIG1, LRIG2, LRIG3, LRIT1, LRIT2, LRIT3, LRMDA, LRR1, LRRC1, LRRC10, LRRC10B, LRRC15,
LRRC17, LRRC18, LRRC19, LRRC2, LRRC20, LRRC23, LRRC24, LRRC26, LRRC28, LRRC3, LRRC30, LRRC32, LRRC37A, LRRC37A2, LRRC37A3, LRRC38, LRRC39, LRRC3B, LRRC3C, LRRC4, LRRC40, LRRC43, LRRC46, LRRC49, LRRC4B,
LRRC4C, LRRC52, LRRC53, LRRC55, LRRC56, LRRC57, LRRC58, LRRC59, LRRC61, LRRC63, LRRC66, LRRC69, LRRC7, LRRC70, LRRC8A, LRRC8B, LRRC8C, LRRC8D, LRRC8E, LRRC9, LRRCC1, LRRD1, LRRIQ1, LRRIQ3, LRRIQ4,
LRRK1, LRRK2, LRRN1, LRRN2, LRRN3, LRRN4, LRRTM1, LRRTM2, LRRTM3, LRRTM4, LRSAM1, LRTM1, LRTM2, LRWD1, LSM3, LUM, LYN, MAD1L1, MAGIX, MAP2K1, MAP2K2, MAP2K3, MAP2K4, MAP2K6, MAP2K7,
MAP3K1, MAP3K10, MAP3K19, MAP3K20, MAP3K7, MAP3K8, MAP3K9, MAP4K2, MAP4K5, MAPK1, MAPK10, MAPK11, MAPK12, MAPK13, MAPK14, MAPK15, MAPK3, MAPK4, MAPK6, MAPK7, MAPK8, MAPK9, MAPKAPK2, MAPKAPK3, MAPT,
MARK2, MAST1, MAT1A, MAT2A, MAT2B, MBNL2, MBNL3, MBP, MCAT, MED24, MEN1, MFHAS1, MID1, MIDEAS, MIP, MKNK2, MOB1A, MOB1B, MOB2, MOB3A, MOB3B, MOB3C, MOB4, MOS, MPHOSPH8,
MPP2, MPP3, MSN, MST1, MT-CYB, MTOR, MUC7, MUL1, MXRA5, MYC, MYD88, MYG1, MYL6, MYLK4, MYO1A, MYO1B, MYO1C, MYO1D, MYO1G, MYO1H, MYO5A, MYO5B, MYOM1, NCBP3, NCK1,
NEDD4L, NEDD8-MDP1, NEK2, NEK3, NETO2, NF2, NIM1K, NIPSNAP1, NLRP11, NOTCH1, NOTCH2, NOTCH2NLA, NOTCH3, NPY1R, NPY4R, NRAS, NRK, NRROS, NSF, NUAK1, NUAK2, NXPH4, NYX, OCEL1, OCIAD2,
OCM, OCM2, OGN, OMD, OMG, OPTC, OSR1, OXSR1, PAK1, PAK2, PAK3, PAK4, PAK5, PALS2, PANK2, PAQR4, PAWR, PDCD10, PDCD5, PDCD6, PDIA4, PDIK1L, PDPK1, PEA15, PGCKA1,
PHF12, PHKG1, PHKG2, PHLPP2, PI4KA, PI4KB, PIDD1, PIK3C2A, PIK3C2B, PIK3C2G, PIK3C3, PIK3CA, PIK3CG, PIM1, PIM2, PIM3, PITRM1, PKIA, PKMYT1, PLA2G15, PLEK, PNCK, PODN, PODNL1, POLD1,
PPARG, PPFIA2, PPFIBP1, PPM1B, PPP1CA, PPP1CB, PPP1R37, PPP1R7, PPP2CA, PPP2CB, PPP2R1A, PPP2R1B, PPP2R2A, PPP2R2B, PPP2R2C, PPP2R2D, PRELP, PRKAA1, PRKAA2, PRKACA, PRKACB, PRKACG, PRKAG1, PRKAG2, PRKDC,
PRKX, PROSER2, PSKH1, PSKH2, PSMA1, PTEN, PTPA, PTPDC1, PTPN12, PXN, PYGM, RAB11A, RAB11B, RAB3C, RAB3GAP1, RAB4B, RAB8A, RAC1, RAC2, RAC3, RALA, RALBP1, RANBP10, RAP1A, RAP2A,
RAP2B, RAP2C, RASGEF1C, RASSF1, RASSF5, RBM12, RBM12B, RDX, RELN, RELT, REN, REX1BD, RGS19, RHEB, RHOA, RHOB, RHOBTB1, RHOBTB2, RHOBTB3, RHOC, RHOD, RHOF, RHOG, RHOH, RHOJ,
RHOQ, RHOT1, RHOU, RHOV, RIOK2, RIPOR1, RND1, RND2, RND3, RNF113B, RPL10, RPL10L, RPL12, RPL21, RPL26, RPL26L1, RPS6KB1, RPS6KB2, RPS6KL1, RRAS2, RSU1, RTCA, RTN4, RTN4R, RTN4RL1,
RTN4RL2, RXFP1, RXFP2, SAT2, SAV1, SCARB2, SCNN1A, SCPEP1, SCRIB, SEPHS1, SEPHS2, SERBP1, SF3A3, SFN, SGK1, SGK2, SGK3, SHARPIN, SHOC2, SHPK, SIKE1, SLC12A1, SLC12A2, SLC12A3, SLC12A4,
SLC12A5, SLC12A6, SLC12A7, SLC22A13, SLC2A10, SLC2A12, SLC2A13, SLC2A4, SLC2A6, SLC2A8, SLC4A11, SLC4A4, SLC9A1, SLC9A3, SLF1, SLIT1, SLIT2, SLIT3, SLK, SLMAP, SMG1, SNCA, SNED1, SNRPA1, SNRPB,
SNX13, SOCS5, SOD1, SPG21, SRC, SRF, SRM, SRPK1, SRPK2, SRPK3, SSH1, SSH2, SSH3, SSNA1, STK10, STK11, STK11IP, STK16, STK17A, STK17B, STK25, STK26, STK3, STK32A, STK32B,
STK32C, STK38, STK38L, STK39, STK4, STK40, STRADA, STRADB, STRIP1, STRIP2, STRN, STRN3, STRN4, STYK1, STYX, STYXL1, STYXL2, SUCLG2, SULT1E1, SYT2, TADA3, TAF5, TAF5L, TANC1, TAOK2,
TBC1D2B, TBC1D31, TBCB, TBCD, TBCK, TBL3, TCEAL9, TCP1, TEN1-CDK3, TGFBI, TGM6, TLK2, TLR1, TLR10, TLR2, TLR3, TLR4, TLR5, TLR6, TLR7, TLR8, TLR9, TMEM151A, TMEM63C, TNF,
TNS1, TNS2, TNS3, TNS4, TP53RK, TPBG, TPBGL, TPK1, TPTE, TPTE2, TRAF3IP3, TRAPPC2L, TRIL, TRIM23, TRMT6, TRPV5, TSC2, TSKU, TSSK1B, TSSK2, TSSK3, TSSK4, TSSK6, TYMS, UBE2L6,
UCK1, ULK3, UNC13D, USP6, VAMP8, VASN, VAV1, VAV2, VCL, VCP, VRK1, VRK2, VRK3, VSX1, WAS, WASL, WDFY2, WDR64, WDTC1, WNK1, WNK2, WNK3, WNK4, WWTR1, XPO1,
XRRA1, YAP1, YWHAB, YWHAE, YWHAG, YWHAH, YWHAQ, YWHAZ, ZC2HC1A, ZFP36, ZFP36L1, ZFP36L2, ZIC5, ZNF106, ZNF33A, ZNF395, ZNF408, ZNF469, ZNF524, ZNF541, ZNF710, ZSCAN21, ZSCAN32
